Metaphyseal Cupping
Homo sapiens, Harmonizome dataset DisGeNET Gene-Phenotype Associations

Metaphyseal cupping refers to an inward bulging of the metaphyseal profile giving the metaphysis a cup-like appearance. (Human Phenotype Ontology, HP_0003021)

Link: https://www.disgenet.org/browser/0/1/0/C1837082
Set type: phenotype
Association: gene-phenotype associations curated from genetic association studies
Measurement: genetic association by data aggregation from genome-wide association and other genetic association studies

Genes (12):
- ALPL (alkaline phosphatase, biomineralization associated)
- COL11A2 (collagen type XI alpha 2 chain)
- COL2A1 (collagen type II alpha 1 chain)
- GPX4 (glutathione peroxidase 4)
- INPPL1 (inositol polyphosphate phosphatase like 1)
- LBR (lamin B receptor)
- MMP13 (matrix metallopeptidase 13)
- PAM16 (presequence translocase associated motor 16)
- PCYT1A (phosphate cytidylyltransferase 1A, choline)
- PEX5 (peroxisomal biogenesis factor 5)
- PTH1R (parathyroid hormone 1 receptor)
- TRIP11 (thyroid hormone receptor interactor 11)
